Gene set: Skin-melanocyte
Species: Homo sapiens
Database: Harmonizome dataset Tabula Sapiens Gene-Cell Associations
Description: melanocyte from skin associated with CL_0000148 (Tabula Sapiens)
Set type: cell type
Association: gene-cell type associations by differential expression of gene across cell types
Measurement: gene expression by RNA-seq

Genes (100):
SLC6A17, BCAN, MLANA, TRPM1, GAPDHS, PMEL, TYR, OCA2, QPCT, SLC24A5, DCT, CAPN3, TYRP1, GPR143, MFSD12, MIA, L1CAM, PRPS2, PLP1, TPM1, HACD1, KIT, PCSK2, KHK, EEF1A2,
CSTB, SLC25A4, RAB11FIP3, GATM, ROM1, TXNDC5, LAPTM4B, SLC13A3, MLLT11, PKIA, AK4, SLC1A4, GSTM3, EMC10, CRYAB, PFKP, NAV1, ATP1B2, AKR1B1, DNAJC6, ALDH1B1, FILIP1, LPCAT1, RAMP1, PEG10,
CRYL1, HRC, TMOD1, SLC45A3, SERPINE1, FADS2, SFTPC, ISYNA1, GCHFR, PPP1R12B, C1QB, CLEC12B, C1QTNF4, RNF152, FDX1, SERPINE2, CYSLTR2, GPR137B, WNT5B, CSF3, S100A1, TMEM158, CRYM, SOX12, MDH1,
FN1, ADAM12, ECHDC3, HILPDA, TSPAN2, SC5D, OR7C1, CHCHD6, TRIM63, SNCA, NES, CCDC80, NEXN, DENND5B, PCDH7, NAT14, LGI3, UGT2B7, PDLIM5, MT1G, TUBB2B, NECAB1, SOX10, BDH2, SHMT1
